Organism: Danio rerio
Source: FishEnrichr library Phenotype GeneRIF Predicted zscore
Set type: genes predicted for the term from their co-expression with genes already linked to it

Genes (66):
- abrab (actin binding Rho activating protein b)
- bbs1 (Bardet-Biedl syndrome 1)
- bhlhe22 (basic helix-loop-helix family, member e22)
- calb2b (calbindin 2b)
- cdc14aa (cell division cycle 14Aa)
- cep290 (centrosomal protein 290)
- chrna6 (cholinergic receptor, nicotinic, alpha 6)
- cib2 (calcium and integrin binding family member 2)
- crb1 (crumbs cell polarity complex component 1)
- crb2a (crumbs cell polarity complex component 2a)
- csrp1a (cysteine and glycine rich protein 1a)
- ebf3a (EBF transcription factor 3a)
- elovl4b (ELOVL fatty acid elongase 4b)
- fezf2 (FEZ family zinc finger 2)
- foxo4 (forkhead box O4)
- gatd3l (glutamine amidotransferase class 1 domain containing 3, like)
- gja10b (gap junction protein alpha 10 b)
- gjd2b (gap junction protein delta 2b)
- gnb1a (G protein subunit beta 1a)
- gnb5b (G protein subunit beta 5b)
- grifin (galectin-related inter-fiber protein)
- gsk3ba (glycogen synthase kinase 3 beta, genome duplicate a)
- guca1ab.1 (guanylate cyclase activator 1Ab.1)
- guca1c (guanylate cyclase activator 1C)
- hs3st3l (heparan sulfate (glucosamine) 3-O-sulfotransferase 3-like)
- il4 (interleukin 4)
- inaa (internexin neuronal intermediate filament protein, alpha a)
- inab (internexin neuronal intermediate filament protein, alpha b)
- kdm6bb (lysine demethylase 6B b)
- ldb2a (LIM domain binding 2a)
- lmx1bb (LIM homeobox transcription factor 1, beta b)
- lrp2a (low density lipoprotein receptor-related protein 2a)
- macf1a (microtubule actin crosslinking factor 1a)
- map1b (microtubule-associated protein 1B)
- marchf8 (membrane-associated ring finger (C3HC4) 8)
- nme2a (NME/NM23 nucleoside diphosphate kinase 2a)
- nqo1 (NAD(P)H dehydrogenase, quinone 1)
- nrarpb (NOTCH regulated ankyrin repeat protein b)
- nrl (neural retina leucine zipper)
- nyx (nyctalopin)
- opn1lw1 (opsin 1 (cone pigments), long-wave-sensitive, 1)
- opn1lw2 (opsin 1 (cone pigments), long-wave-sensitive, 2)
- opn1sw2 (opsin 1 (cone pigments), short-wave-sensitive 2)
- opn4.1 (opsin 4.1)
- pax5 (paired box 5)
- pax6a (paired box 6a)
- pax6b (paired box 6b)
- pdcd4b (programmed cell death 4b)
- prnpa (prion protein a (Kanno blood group))
- ptmaa (prothymosin alpha a)
- rbp3 (retinol binding protein 3)
- reep6 (receptor accessory protein 6)
- rho (rhodopsin)
- rhol (rhodopsin, like)
- sema6d (semaphorin 6D)
- six3b (SIX homeobox 3b)
- six6b (SIX homeobox 6b)
- six7 (SIX homeobox 7)
- smad3a (SMAD family member 3a)
- syk (spleen tyrosine kinase)
- thrb (thyroid hormone receptor beta)
- unc119a1 (unc-119 lipid binding chaperone a1)
- vamp2 (vesicle-associated membrane protein 2)
- vsx1 (visual system homeobox 1 homolog, chx10-like)
- vsx2 (visual system homeobox 2)
- zbtb33 (zinc finger and BTB domain containing 33)

Set: lymphocyte differentiation
